# Methylmalonic Aciduria and Homocystinuria, cblJ Type

Organism: Homo sapiens
Source: Rat Genome Database disease ontology annotations
Evidence codes: IAGP association of genotype and phenotype

Genes annotated directly (1):
- ABCD4 (ATP binding cassette subfamily D member 4): IAGP from ClinVar; IAGP from OMIM; IAGP from ClinVar PMID:16199547; 4 more

Identifier: DOID:9005863
Synonyms: ABCD4-RELATED CONDITION; MAHCJ; METHYLMALONIC ACIDEMIA WITH HOMOCYSTINURIA, TYPE CBLJ
Parent terms: is a Methylmalonic Aciduria and Homocystinuria
